microRNA set: lipoprotein particle binding
Species: Homo sapiens
Database: miEAA, miRPathDB GO Molecular function mature

microRNAs (1):
- hsa-miR-135a-5p
